Gene list: elastic fiber assembly
Species: Homo sapiens
Database: Harmonizome dataset GO Biological Process Annotations 2023
Description: Assembly of the extracellular matrix fibers that enables the matrix to recoil after transient stretching. (Gene Ontology, GO_0048251)
Link: http://amigo.geneontology.org/amigo/term/GO_0048251
Set type: biological process
Association: gene-biological process associations from curated gene annotations
Measurement: association by literature curation

Genes (7):
ATP7A, EFEMP2, EMILIN1, FBLN5, MFAP4, MYH11, TNXB
